Organism: Xenopus laevis
Source: Alliance of Genome Resources disease annotations
Evidence codes: IEA electronic annotation

Associated genes (13):
- serpinc1.L (serpin peptidase inhibitor, clade C (antithrombin), member 1 L homeolog): implicated via orthology, IEA based on SERPINC1 (Hsa)
- f3.S (coagulation factor III (thromboplastin, tissue factor) S homeolog): marker via orthology, IEA based on F3 (Hsa)
- serpina1.S (serpin peptidase inhibitor, clade A (alpha-1 antiproteinase, antitrypsin), member 1 S homeolog): marker via orthology, IEA based on SERPINA1 (Hsa)
- f7.S (coagulation factor 7 (serum prothrombin conversion accelerator) S homeolog): implicated via orthology, IEA based on F7 (Hsa)
- cck.S (cholecystokinin S homeolog): marker via orthology, IEA based on CCK (Hsa)
- serpinc1.S (serpin peptidase inhibitor, clade C (antithrombin), member 1 S homeolog): implicated via orthology, IEA based on SERPINC1 (Hsa)
- proc.L (protein C, inactivator of coagulation factors Va and VIIIa L homeolog): implicated via orthology, IEA based on PROC (Hsa)
- il10.S (interleukin 10 S homeolog): implicated via orthology, IEA based on IL10 (Hsa)
- proc.S (protein C, inactivator of coagulation factors Va and VIIIa S homeolog): implicated via orthology, IEA based on PROC (Hsa)
- f3.L (coagulation factor III (thromboplastin, tissue factor) L homeolog): marker via orthology, IEA based on F3 (Hsa)
- cck.L (cholecystokinin L homeolog): marker via orthology, IEA based on CCK (Hsa)
- serpina1.L (serpin peptidase inhibitor, clade A (alpha-1 antiproteinase, antitrypsin), member 1 L homeolog): marker via orthology, IEA based on SERPINA1 (Hsa)
- il10.L (interleukin 10 L homeolog): implicated via orthology, IEA based on IL10 (Hsa)

Further genes annotated to more specific terms (2):
- serpine1.L (serpin peptidase inhibitor, clade E (nexin, plasminogen activator inhibitor type 1), member 1 L homeolog)
- serpine1.S (serpin peptidase inhibitor, clade E (nexin, plasminogen activator inhibitor type 1), member 1 S homeolog)

Disease: acute pancreatitis
A pancreatitis that is characterized by inflammation of the pancreas over a short period of time and has symptoms of severe abdominal pain, nausea, vomiting, diarrhea, fever, and shock.
Identifier: DOID:2913
Parent terms: is a pancreatitis
Child terms with annotated genes: acute necrotizing pancreatitis (2)
